# positive regulation of actin nucleation

Organism: Rattus norvegicus
Source: Gene Ontology annotations
Aspect: biological process
Evidence codes: IEA electronic annotation; ISO sequence orthology

Any process that activates or increases the frequency, rate or extent of actin nucleation, the initial step in the formation of an actin filament in which actin monomers combine to form a new filament.

Genes annotated directly (6):
- Gsn (gelsolin): involved in, ISO
- Whamm (WASP homolog associated with actin, golgi membranes and microtubules): involved in, IEA; ISO
- Magel2 (MAGE family member L2): acts upstream of or within, ISO
- Scin (scinderin): involved in, ISO
- Trim27 (tripartite motif-containing 27): acts upstream of or within, ISO
- Fmn1 (formin 1): acts upstream of or within, ISO

Further genes annotated to more specific terms (7):
Wasf3, Wasf1, Nckap1, Cyfip1, Fchsd2, Brk1, Abi2

Identifier: GO:0051127
Synonyms: up regulation of actin nucleation; up-regulation of actin nucleation; upregulation of actin nucleation
Parent terms: is a regulation of actin nucleation; is a positive regulation of cytoskeleton organization; is a positive regulation of supramolecular fiber organization
Regulates: positively regulates actin nucleation
Child terms with annotated genes: positive regulation of Arp2/3 complex-mediated actin nucleation (7)
